acetyl-CoA binding
Drosophila melanogaster, Gene Ontology annotations

Binding to acetyl-CoA, an acyl-CoA having acetyl as its S-acetyl component.

Identifier: GO:1905502
Synonyms: acetyl-coenzyme A binding
Parent terms: is a acyl-CoA binding
Aspect: molecular function
Evidence codes: IBA biological aspect of ancestor

Genes annotated directly (1):
- Naa80 (N(alpha)-acetyltransferase 80): enables, IBA
